Disease: Progesterone Resistance
Species: Rattus norvegicus
Database: Rat Genome Database disease ontology annotations
Identifier: DOID:9006882
Synonyms: Pseudocorpus Luteum Insufficiency
Parent terms: is a uterine disease
Evidence codes: ISO sequence orthology

Genes annotated directly (1):
- Pgr (progesterone receptor): ISO from CTD; ISO from OMIM
